Organism: Caenorhabditis elegans
Source: WormEnrichr library GO Molecular Function 2018
Set type: genes annotated to a Gene Ontology molecular function

Genes (17):
abts-1, abts-2, abts-3, abts-4, cup-4, F41E7.2, gon-2, ocr-1, ocr-2, ocr-3, ocr-4, osm-9, slc-9B.1, slc-9B.2, tmc-1, tmc-2, unc-105

Gene set: ion transmembrane transporter activity (GO:0015075)
